# NMDA selective glutamate receptor complex (GO:0017146)

Organism: Mus musculus
Source: miEAA, GO Annotations indirect mature

microRNAs (20):
- mmu-miR-136-5p
- mmu-miR-15a-5p
- mmu-miR-181a-5p
- mmu-miR-19b-3p
- mmu-miR-204-5p
- mmu-miR-216a-5p
- mmu-miR-216b-5p
- mmu-miR-223-3p
- mmu-miR-24-3p
- mmu-miR-26a-5p
- mmu-miR-301b-3p
- mmu-miR-329-3p
- mmu-miR-339-5p
- mmu-miR-34b-5p
- mmu-miR-362-3p
- mmu-miR-451a
- mmu-miR-466i-3p
- mmu-miR-541-5p
- mmu-miR-760-5p
- mmu-miR-9-5p
